# Cytosolic tRNA aminoacylation

Organism: Homo sapiens
Source: miEAA, miRPathDB Reactome mature

microRNAs (13):
hsa-miR-100-5p, hsa-miR-101-5p, hsa-miR-155-5p, hsa-miR-16-5p, hsa-miR-193b-3p, hsa-miR-296-3p, hsa-miR-323b-3p, hsa-miR-331-3p, hsa-miR-4506, hsa-miR-4693-5p, hsa-miR-484, hsa-miR-652-3p, hsa-miR-744-5p
